Gene set: PMC6547541-13059 2019 1713 MOESM2 ESM.xlsx-PageRank DN-Unnamed 101
Species: Homo sapiens
Database: Enrichr library Rummagene signatures
Study: PMC6547541
Set type: gene sets mined from supplementary tables of open-access papers
Resource: https://rummagene.com/

Labelled down (13):
MTA2 NFKB2 NKX6-1 PKIG PROX1 SMARCA2 STK16 TRIB2 TRIM38 ZBTB7A ZNF205 ZNF219 ZNF775
